Gene set: DQX1
Species: Homo sapiens
Database: Enrichr library BioPlex 2017
Set type: proteins that physically interact with the named protein or belong to its complex
Resource: http://bioplex.hms.harvard.edu/

Genes (13):
- APPBP2 (amyloid beta precursor protein binding protein 2)
- FBXO30 (F-box protein 30)
- KIF1A (kinesin family member 1A)
- LOC81691
- LRIF1 (ligand dependent nuclear receptor interacting factor 1)
- MTO1 (mitochondrial tRNA translation optimization 1)
- MYO5C (myosin VC)
- MYO9A (myosin IXA)
- MYO9B (myosin IXB)
- NDUFA3 (NADH:ubiquinone oxidoreductase subunit A3)
- PEAK1 (pseudopodium enriched atypical kinase 1)
- PER1 (period circadian regulator 1)
- PSMG4 (proteasome assembly chaperone 4)
